Organism: Homo sapiens
Source: Enrichr library PFOCR Pathways 2023
Set type: genes read from a pathway figure of a published paper
Resource: https://pfocr.wikipathways.org/

Genes (10):
- IRF4 (interferon regulatory factor 4)
- MTOR (mechanistic target of rapamycin kinase)
- IL21 (interleukin 21)
- BCL6 (BCL6 transcription repressor)
- ICOS (inducible T cell costimulator)
- CD44 (CD44 molecule (IN blood group))
- STAT3 (signal transducer and activator of transcription 3)
- DNMT1 (DNA methyltransferase 1)
- SLAMF6 (SLAM family member 6)
- TLR2 (toll like receptor 2)

Set: PMC5650102 F2
Study: PMC5650102
